# ZNF534 (zinc finger protein 534)

Organism: Homo sapiens
Source: ChEA3 tissue library, prostate
Content: genes co-expressed with the factor in samples of this tissue

Co-expressed genes (300):
MAGEA1, RP4-604G5.3, MTMR6, RP11-402P6.9, CNOT7, POLR1D, DDT, COPS3, CKS2, MAPK8IP2, FAM81A, HBQ1, DNAJC22, RMI1, GTF3A, IPO8, CBX3, TMEM106C, TOMM22, NDUFAB1, HTR3A, NLGN1, RFC3, RCC1, CCNG1,
LDHB, UQCRFS1, EIF2A, TAFA4, PBK, ZDHHC20, EIF3D, EFNA2, NUP58, SKA3, GPN3, MRPL3, SAP18, MIEF1, CMBL, NXF2B, AC004381.6, DUSP9, DSCC1, LNX2, AP1S1, WNT8B, PAGE1, SLC39A8, KLHL9,
DLAT, PFKM, NUP133, AIF1L, SLC25A15, AFG3L2, NRN1, TMEM183A, GCHFR, TSFM, DHX36, POMP, PEX5, RP11-402P6.12, NDUFB5, SYCE2, LIN7A, THAP5, TOMM20, MRPS35, CENPQ, PTGFR, TXNL4A, EIF3M, MRPS33,
PPFIA3, STRAP, FUOM, GINS1, UMPS, PIK3R4, PPP6C, ISOC2, RPA1, MRS2, SDHD, GLE1, RPL22L1, MTCH2, SLC25A5, PARPBP, ECSIT, ATP5F1C, MAGEA6, ZAR1L, DBF4, NECAP1, ELAVL1, SMU1, CCDC117,
WNT10B, PDXP, MRPL45, ERI2, RPL27, HSPD1, MAGEA3, LTAP1, NEK2, EIF1AX, CXorf49, CXorf49B, PHTF2, PRPS1, ZP3, DEPDC1, FH, RPL23, YWHAG, C1QBP, UTP18, MARS2, LSM4, CDK14, MAD2L1,
POLE3, SMG8, RPL39, ZIC5, BLMH, MAGEA12, MOB4, NDUFV2, EIF3K, RP11-402P6.15, DHX40, LRRC58, AADAT, UBE2T, CENPH, MEST, ARHGEF26, ATP5F1B, TMX2, CSAG1, GLS2, IL17D, NDUFB10, BBS10, CENPU,
PIGW, SLAIN1, ABHD10, HLTF, SMIM45, DYNLRB2, COX5A, AIMP2, SCOC, TIMMDC1, DLD, ECHS1, KLHDC3, SAGE1, FZD9, ELOVL5, MCTS1, VPREB3, CCDC177, IPO5, SPIN4, SNRPD3, VBP1, PACSIN1, HMGB1,
CDKN1B, ZNF138, MAGEA2, ZNF92, RDM1, ANTKMT, ISCA1P1, C22orf15, GRIN2C, ABCB6, MICU2, PTGES3, MPC2, CCT2, POT1, RTCB, EEF2, TBCCD1, OIP5, NUP205, TRIAP1, GGCT, TEX19, UBR7, AP1M2,
SCML2, EID1, XAGE2, SPG21, CS, MTPN, PSMC2, NDUFB6, FAM114A2, HASPIN, MRPL57, NDC1, SNX4, FDXR, RHOT1, RP11-146E13.5, NAP1L1, ASNSD1, SDE2, RAD51AP1, LSM5, ACAT1, MRPL51, GAMT, HAUS6,
MRPL40, IPO7, NCBP2AS2, PODXL2, KLK15, TIMM8A, API5, ACO2, FANCF, FBXO28, SACK1D, NIPSNAP1, ACTL6A, MRPL50, TSLIG3B, RNASEH2A, ABCB7, MLLT10P1, RPS13, ARMC1, C1DP1, RPS2, CCNB1, RPLP0, HBS1L,
SLC25A1P5, ARPC1A, PDX1, ST6GALNAC1, EEF1A1, GCSHP5, PSMD13, ATP5PB, MRPL47, ALKBH2, SLC25A3, LYSMD2, TMEM97, POGLUT2, KANSL2, CACYBP, RP11-402P6.13, MESP2, MRPL44, PDHX, CAND1, KBTBD7, ATG4A, TFRC, NT5C3B,
RPS5, SMIM30, NLRP4, SMIM13, PSMD10, NDUFA5, ERVMER34-1, SINHCAF, RPS18, H2AZ1, UBE3C, UQCC4, SDHAF1, CKAP2, KNSTRN, AHCY, GTF2E1, DCK, NDUFS3, LIN9, TIMELESS, COQ5, AMHR2, DARS2, LETM1P2
